Organism: Homo sapiens
Source: Gene Ontology annotations
Aspect: molecular function
Evidence codes: EXP inferred from experiment; IBA biological aspect of ancestor; IDA direct assay; IEA electronic annotation; IPI physical interaction; ISS sequence or structural similarity; NAS non-traceable author statement; TAS traceable author statement

Genes annotated directly (107):
- A8MVJ9: enables, IEA; IBA
- AASS (aminoadipate-semialdehyde synthase): enables, ISS
- AGER (advanced glycosylation end-product specific receptor): enables, IDA PMID:35974093
- AIRE (autoimmune regulator): enables, IDA PMID:18292755; IDA PMID:19446523; IBA
- ANP32B (acidic nuclear phosphoprotein 32 family member B): enables, IDA PMID:20538007; IBA
- ANP32E (acidic nuclear phosphoprotein 32 family member E): enables, IDA PMID:24463511; IBA
- APBB1 (amyloid beta precursor protein binding family B member 1): enables, IPI with H2AX PMID:19234442
- APLF (aprataxin and PNKP like factor): enables, IDA PMID:21211722; IDA PMID:29905837
- ASF1A: enables, IDA PMID:10759893; IBA
- ATRX (ATRX chromatin remodeler): enables, IDA PMID:20211137; IDA PMID:22391447; IEA
- BAZ2A (bromodomain adjacent to zinc finger domain 2A): enables, IPI with UniProtKB:P62805 (causally upstream of positive regulation of protein binding; causally upstream of positive regulation of glucose mediated signaling pathway; causally upstream of positive regulation of transcription of nucleolar large rRNA by RNA polymerase I) PMID:22368283
- BCAS3 (BCAS3 microtubule associated cell migration factor): enables, IDA PMID:17505058
- BRD7 (bromodomain containing 7): enables, IDA PMID:12489984
- BRDT (bromodomain testis associated): enables, IDA PMID:22464331; IBA
- CHAF1B (chromatin assembly factor 1 subunit B): enables, NAS PMID:7600578
- CHD2 (chromodomain helicase DNA binding protein 2): enables, ISS; IBA; IEA
- CHD8 (chromodomain helicase DNA binding protein 8): enables, ISS; IBA; IEA
- COPRS (coordinator of PRMT5 and differentiation stimulator): enables, IDA PMID:18404153; IEA; IBA
- CTCFL (CCCTC-binding factor like): enables, ISS; IEA
- CTSL (cathepsin L): enables, IDA PMID:21326229
- DAXX (death domain associated protein): enables, IDA PMID:12140263; IDA PMID:20211137; IDA PMID:20504901; IEA
- DEK (DEK proto-oncogene): enables, IDA PMID:12140263; IBA
- DNAJC2 (DnaJ heat shock protein family (Hsp40) member C2): enables, IDA PMID:21179169
- DNAJC9 (DnaJ heat shock protein family (Hsp40) member C9): enables, IDA PMID:33857403
- DTX3L (deltex E3 ubiquitin ligase 3L): enables, IDA PMID:19818714; IPI with H2BC9 PMID:26479788
- EZH1 (enhancer of zeste 1 polycomb repressive complex 2 subunit): contributes to, ISS (occurs in heterochromatin) PMID:19026781
- EZH2 (enhancer of zeste 2 polycomb repressive complex 2 subunit): enables, IDA (has input UniProtKB:P84233) PMID:33479123
- FH (fumarate hydratase): enables, IPI with H2AZ1 PMID:26237645
- GLYR1 (glyoxylate reductase 1 homolog): enables, IDA PMID:20850016; IDA PMID:23260659
- GRWD1 (glutamate rich WD repeat containing 1): enables, IDA PMID:25990725
- H1-9P: enables, IDA PMID:12920187
- H2AX: enables, IPI with APBB1 PMID:19234442
- HDAC2: enables, IDA PMID:19276356
- HDAC4: contributes to, IDA PMID:19276356
- HINFP: enables, IPI with UniProtKB:P62805 PMID:14585971; IPI with UniProtKB:P62805 PMID:9540062
- HIRA: enables, IDA PMID:9731536
- HJURP (Holliday junction recognition protein): enables, IPI with CENPA PMID:19410544; IPI with CENPA PMID:19410545; IDA PMID:21478274; IEA; 1 more
- HPF1: enables, IDA PMID:27067600; IEA; IBA
- IPO9 (importin 9): enables, IDA PMID:30855230; ISS; IEA
- KDM1B (lysine demethylase 1B): enables, IDA PMID:23260659
- KDM5A (lysine demethylase 5A): enables, IDA PMID:19430464; IEA
- KDM5B (lysine demethylase 5B): enables, IDA PMID:24952722; IEA
- L3MBTL1: enables, IPI with RB1 PMID:17540172; IPI with UniProtKB:P62805 PMID:17540172; IPI with UniProtKB:P62805 PMID:18474616; IBA
- L3MBTL2: enables, IDA PMID:17540172; IBA
- MCM2 (minichromosome maintenance complex component 2): enables, EXP (has input UniProtKB:P02299; has input UniProtKB:P84040) PMID:25618846; IPI with UniProtKB:P02299, UniProtKB:P84040 PMID:25618846; IEA
- MCM3AP (minichromosome maintenance complex component 3 associated protein): enables, IDA PMID:23652018
- MLLT10: enables, IPI with UniProtKB:P84243 PMID:26439302; IEA
- MLLT3 (MLLT3 super elongation complex subunit): enables, IDA PMID:27105114; IDA PMID:27545619
- MLLT6 (MLLT6, PHD finger containing): enables, IPI with UniProtKB:P84243 PMID:26439302; IEA
- MYSM1 (Myb like, SWIRM and MPN domains 1): enables, IDA PMID:17707232; IBA
- NASP (nuclear autoantigenic sperm protein): enables, IDA PMID:27618665; IBA
- NBN (nibrin): enables, IPI with H2AX PMID:19338747
- NCAPD2 (non-SMC condensin I complex subunit D2): enables, NAS PMID:10958694; IDA PMID:12138188; IBA
- NOC2L (NOC2 like nucleolar associated transcriptional repressor): enables, IDA PMID:16322561
- NPM1 (nucleophosmin 1): enables, IDA PMID:11602260; IBA
- NPM2 (nucleophosmin/nucleoplasmin 2): enables, TAS PMID:12581654; IBA
- PARP9 (poly(ADP-ribose) polymerase family member 9): enables, IPI with H2BC9 PMID:26479788
- PHF14 (PHD finger protein 14): enables, IDA PMID:23688586
- PHF6 (PHD finger protein 6): enables, IPI with H2AZ1 PMID:22720776; IPI with H1-2 PMID:22720776; IPI with H2BC3 PMID:22720776; IPI with UniProtKB:P68431 PMID:22720776; 1 more
- PIH1D1 (PIH1 domain containing 1): enables, IPI with UniProtKB:P62805 (causally upstream of positive regulation of protein binding; causally upstream of positive regulation of glucose mediated signaling pathway; causally upstream of positive regulation of transcription of nucleolar large rRNA by RNA polymerase I) PMID:22368283
- PKN1 (protein kinase N1): enables, IDA PMID:18066052
- PRKCB (protein kinase C beta): enables, IDA PMID:20228790
- PRMT6 (protein arginine methyltransferase 6): enables, IDA PMID:17898714; IDA PMID:18079182
- PRMT7 (protein arginine methyltransferase 7): enables, IDA PMID:15494416
- PTMA (prothymosin alpha): enables, IPI with H1-0 PMID:29466338; IBA; IEA
- PWWP2A (PWWP domain containing 2A): enables, IPI with H2AZ1 PMID:28645917; IBA
- RAG1 (recombination activating 1): enables, ISS; IEA
- RBBP4 (RB binding protein 4, chromatin remodeling factor): enables, NAS PMID:17827154; IDA PMID:9651585; IBA; IEA
- RBBP5: enables, IDA PMID:15960975
- RBBP7 (RB binding protein 7, chromatin remodeling factor): enables, IDA PMID:9651585; IBA; IEA
- RCC1 (regulator of chromosome condensation 1): enables, IDA PMID:11375490
- RESF1 (retroelement silencing factor 1): enables, ISS
- RNF168 (ring finger protein 168): enables, IDA PMID:19203578; IDA PMID:19203579; IEA
- RNF20 (ring finger protein 20): enables, IDA PMID:16337599
- RNF8 (ring finger protein 8): enables, IDA PMID:18001824; IDA PMID:18001825; IBA; IEA
- RSF1 (remodeling and spacing factor 1): enables, IDA PMID:12972596; IBA
- SAP30L (SAP30 like): enables, IDA PMID:19015240
- SART3 (spliceosome associated factor 3, U4/U6 recycling protein): enables, IDA PMID:24526689
- SET (SET nuclear proto-oncogene): enables, TAS PMID:11555662; IBA
- SFMBT1 (Scm like with four mbt domains 1): enables, IDA PMID:17599839; IDA PMID:23592795; IEA; IBA
- SFMBT2 (Scm like with four mbt domains 2): enables, IDA PMID:23385818; IEA; IBA
- SIRT1 (sirtuin 1): enables, IPI with H1-4 PMID:15469825; IPI with H1-5 PMID:22956909
- SMARCA5 (SNF2 related chromatin remodeling ATPase 5): contributes to, IDA PMID:12972596
- SNCA (synuclein alpha): enables, IDA PMID:16959795
- SPHK2 (sphingosine kinase 2): enables, IDA PMID:19729656
- SPTY2D1 (SPT2 chromatin protein domain containing 1): enables, IDA PMID:23378026; IBA
- STAT1 (signal transducer and activator of transcription 1): enables, IPI with H2BC9 PMID:26479788
- SUPT6H: enables, IDA PMID:10933715; IBA
- TBL1X (transducin beta like 1 X-linked): enables, IDA PMID:15601853
- TBL1XR1 (TBL1X/Y related 1): enables, IDA PMID:15601853
- TNKS (tankyrase): enables, IPI with MACROH2A1 PMID:26373281
- TONSL (tonsoku like, DNA repair protein): enables, IDA PMID:21055983; IDA PMID:21055984
- UHRF1 (ubiquitin like with PHD and ring finger domains 1): enables, IDA PMID:21777816; ISS; IEA
- UHRF2 (ubiquitin like with PHD and ring finger domains 2): enables, ISS; IEA
- UIMC1 (ubiquitin interaction motif containing 1): enables, IDA PMID:17525341; IDA PMID:17525342
- USP16 (ubiquitin specific peptidase 16): enables, IDA PMID:17914355; IEA
- USP3 (ubiquitin specific peptidase 3): enables, IPI with UniProtKB:P0C0S8 PMID:17980597
- USP49 (ubiquitin specific peptidase 49): enables, IDA PMID:23824326
- USP51 (ubiquitin specific peptidase 51): enables, IDA PMID:27083998
- VPS72 (vacuolar protein sorting 72 homolog): enables, IPI with H2BC11, H2AZ1 PMID:26974126; IEA
- VRK1 (VRK serine/threonine kinase 1): enables, IPI with UniProtKB:P0C0S8 PMID:22194607; IPI with UniProtKB:P0C0S8 PMID:35390161; IPI with UniProtKB:P62807 PMID:35390161
- WRAP53 (WD repeat containing antisense to TP53): enables, IPI with H2AX PMID:26734725; IPI with H2AX PMID:27715493
- YEATS2 (YEATS domain containing 2): enables, IDA PMID:27103431; IBA
- ZNF689 (zinc finger protein 689): enables, IDA PMID:33468658
- ZNHIT1 (zinc finger HIT-type containing 1): enables, IPI with H2AZ1 PMID:20473270
- ZZEF1 (zinc finger ZZ-type and EF-hand domain containing 1): enables, IDA (has input UniProtKB:P84243; has input UniProtKB:P68431) PMID:33227311
- ZZZ3 (zinc finger ZZ-type containing 3): enables, IDA (has input UniProtKB:P68431; has input UniProtKB:P84243) PMID:30217978

Genes annotated directly: enables, IBA (52):
ANP32A, ANP32CP, ATAD2, ATAD2B, BRD2, BRD3, BRD4, CHD1, CHD3, CHD4, CHD6, CHD7, INO80, L3MBTL3, L3MBTL4, MBTD1, NAP1L1, NAP1L3, NAP1L4, NCAPD3, NPM3, PHC1, PHC2, PHC3, PTMS,
SAMD11, SAMD7, SBNO1, SBNO2, SCMH1, SCML1, SCML2, SCML4, SETSIP, SMARCC1, SMARCC2, SRCAP, SSRP1, TSPY1, TSPY10, TSPY2, TSPY3, TSPY4, TSPY8, TSPY9, TSPYL1, TSPYL2, TSPYL3, TSPYL4, TSPYL5,
TSPYL6, YEATS4

Genes annotated directly: enables, IEA (9):
- STPG4 (sperm-tail PG-rich repeat containing 4)
- H2BC1
- HAT1
- KMT5C (lysine methyltransferase 5C)
- JAK2 (Janus kinase 2)
- WDTC1 (WD and tetratricopeptide repeats 1)
- SMARCA4 (SWI/SNF related BAF chromatin remodeling complex subunit ATPase 4)
- IPO7 (importin 7)
- SMARCA2 (SWI/SNF related BAF chromatin remodeling complex subunit ATPase 2)

Genes annotated directly: enables, IBA; IEA (4):
- ASF1B
- CHD5 (chromodomain helicase DNA binding protein 5)
- BAZ1B (bromodomain adjacent to zinc finger domain 1B)
- NAP1L2 (nucleosome assembly protein 1 like 2)

Complexes and other annotated entities (16):
- FACT complex: enables, IPI PMID:10421373
- Inhibitor of acetyltransferases complex: enables, NAS PMID:28472990
- ASF1B-NASP, histone H3-H4 co-chaperone complex: enables, NAS PMID:35489058
- SRCAP chromatin remodeling complex: enables, IPI PMID:15647280
- SIN3A histone deacetylase complex: enables, NAS PMID:9651585
- SIN3A histone deacetylase complex, ES cell-specific variant: enables, NAS PMID:9651585
- MBD2/NuRD nucleosome remodeling and deacetylase complex: enables, NAS PMID:27098840
- SIN3B histone deacetylase complex: enables, NAS PMID:9651585
- TFTC histone acetylation complex: enables, NAS PMID:10373431
- Chromatin assembly factor 1 complex: enables, IDA PMID:9614144
- RSF complex: enables, IPI PMID:11691835
- MBD3/NuRD nucleosome remodeling and deacetylase complex: enables, IPI PMID:27098840
- ASF1A-NASP, histone H3-H4 co-chaperone complex: enables, NAS PMID:35489058
- Nuclear histone-HAT1-associated multichaperone complex, ASF1A variant: enables, NAS PMID:30177573
- SET complex: enables, NAS PMID:16818237
- Nuclear histone-HAT1-associated multichaperone complex, ASF1B variant: enables, NAS PMID:30177573

GO term: histone binding
Binding to a histone, any of a group of water-soluble proteins found in association with the DNA of eukaryotic or archaeal chromosomes. They are involved in the condensation and coiling of chromosomes during cell division and have also been implicated in gene regulation and DNA replication. They may be chemically modified (methylated, acetlyated and others) to regulate gene transcription.
Identifier: GO:0042393
Parent terms: is a protein binding
